# converting

Organism: Homo sapiens
Source: Harmonizome dataset GeneRIF Biological Term Annotations
Set type: biological term
Association: gene-biological term associations from literature-supported statements describing functions of genes
Measurement: association by literature curation

Genes (88):
- ACE (angiotensin I converting enzyme)
- ACE2 (angiotensin converting enzyme 2)
- ADAM10 (ADAM metallopeptidase domain 10)
- ADAM17 (ADAM metallopeptidase domain 17)
- AGT (angiotensinogen)
- AGTR1 (angiotensin II receptor type 1)
- AKT1 (AKT serine/threonine kinase 1)
- ANPEP (alanyl aminopeptidase, membrane)
- APOE (apolipoprotein E)
- ATM (ATM serine/threonine kinase)
- ATP6AP2 (ATPase H+ transporting accessory protein 2)
- ATR (ATR checkpoint kinase)
- BAD (BCL2 associated agonist of cell death)
- BDKRB1 (bradykinin receptor B1)
- BDKRB2 (bradykinin receptor B2)
- BMPR2 (bone morphogenetic protein receptor type 2)
- C3 (complement C3)
- CASP1 (caspase 1)
- CCL8 (C-C motif chemokine ligand 8)
- CFB (complement factor B)
- CHIT1 (chitinase 1)
- CTSC (cathepsin C)
- CXCL8 (C-X-C motif chemokine ligand 8)
- CYP11B2 (cytochrome P450 family 11 subfamily B member 2)
- CYP19A1 (cytochrome P450 family 19 subfamily A member 1)
- CYP2C19 (cytochrome P450 family 2 subfamily C member 19)
- DHX36 (DEAH-box helicase 36)
- DPP4 (dipeptidyl peptidase 4)
- ECE1 (endothelin converting enzyme 1)
- ECE2 (endothelin converting enzyme 2)
- EGFR (epidermal growth factor receptor)
- ENPEP (glutamyl aminopeptidase)
- ETV4 (ETS variant transcription factor 4)
- F5 (coagulation factor V)
- FABP3 (fatty acid binding protein 3)
- FURIN (furin, paired basic amino acid cleaving enzyme)
- GSTM1 (glutathione S-transferase mu 1)
- H3C14 (H3 clustered histone 14)
- H4C16 (H4 histone 16)
- HSD11B2 (hydroxysteroid 11-beta dehydrogenase 2)
- IDE (insulin degrading enzyme)
- IL10 (interleukin 10)
- IL18 (interleukin 18)
- IL1B (interleukin 1 beta)
- JAK3 (Janus kinase 3)
- LIPH (lipase H)
- LRP1 (LDL receptor related protein 1)
- LRP8 (LDL receptor related protein 8)
- MAD1L1 (mitotic arrest deficient 1 like 1)
- MAS1 (MAS1 proto-oncogene, G protein-coupled receptor)
- MIF (macrophage migration inhibitory factor)
- MIR1-1 (microRNA 1-1)
- MIR124-1 (microRNA 124-1)
- MIR29A (microRNA 29a)
- MME (membrane metalloendopeptidase)
- MMP14 (matrix metallopeptidase 14)
- MMP2 (matrix metallopeptidase 2)
- MMP9 (matrix metallopeptidase 9)
- MRE11 (MRE11 double strand break repair nuclease)
- MTHFR (methylenetetrahydrofolate reductase)
- MUC1 (mucin 1, cell surface associated)
- MUS81 (MUS81 structure-specific endonuclease subunit)
- NOS3 (nitric oxide synthase 3)
- NPHS1 (NPHS1 adhesion molecule, nephrin)
- PADI4 (peptidyl arginine deiminase 4)
- PARK7 (Parkinsonism associated deglycase)
- PON1 (paraoxonase 1)
- PTGS2 (prostaglandin-endoperoxide synthase 2)
- PTPRZ1 (protein tyrosine phosphatase receptor type Z1)
- RASA4 (RAS p21 protein activator 4)
- RCE1 (Ras converting CAAX endopeptidase 1)
- SERPINE1 (serpin family E member 1)
- SERPINF2 (serpin family F member 2)
- SLC6A4 (solute carrier family 6 member 4)
- SNAI2 (snail family transcriptional repressor 2)
- SOD1 (superoxide dismutase 1)
- THRB (thyroid hormone receptor beta)
- TNF (tumor necrosis factor)
- TP53 (tumor protein p53)
- TPM3 (tropomyosin 3)
- TRAF6 (TNF receptor associated factor 6)
- TXNL1 (thioredoxin like 1)
- TYMP (thymidine phosphorylase)
- UBE2D1 (ubiquitin conjugating enzyme E2 D1)
- UBE2D2 (ubiquitin conjugating enzyme E2 D2)
- UPP1 (uridine phosphorylase 1)
- USP17L9P (ubiquitin specific peptidase 17 like family member 9, pseudogene)
- VDR (vitamin D receptor)
